response to retinoic acid
Xenopus laevis, Gene Ontology annotations

Any process that results in a change in state or activity of a cell or an organism (in terms of movement, secretion, enzyme production, gene expression, etc.) as a result of a retinoic acid stimulus.

Identifier: GO:0032526
Synonyms: response to vitamin A acid
Parent terms: is a response to lipid; is a response to oxygen-containing compound
Child terms with annotated genes: cellular response to retinoic acid (6)
Aspect: biological process
Evidence codes: TAS traceable author statement

Genes annotated directly (1):
- lhx1.L (LIM homeobox 1 L homeolog): acts upstream of or within, TAS PMID:9727493

Further genes annotated to more specific terms (6):
pax8.L osr1.L tbx1.L tbx1.S ripply3.S tesc.L
